Organism: Homo sapiens
Source: miEAA, NPInter mature

microRNAs (23):
hsa-miR-1321, hsa-miR-142-3p, hsa-miR-148a-3p, hsa-miR-148b-3p, hsa-miR-18a-3p, hsa-miR-19a-3p, hsa-miR-19b-1-5p, hsa-miR-302b-3p, hsa-miR-302d-3p, hsa-miR-302f, hsa-miR-3142, hsa-miR-3168, hsa-miR-32-3p, hsa-miR-340-3p, hsa-miR-411-3p, hsa-miR-4270, hsa-miR-4277, hsa-miR-511-5p, hsa-miR-5590-3p, hsa-miR-583, hsa-miR-595, hsa-miR-618, hsa-miR-648

microRNA set: C12orf66
